Lipodystrophy
Homo sapiens, Human Phenotype Ontology gene annotations

Degenerative changes of the fat tissue.

Identifier: HP:0009125
Synonyms: Inability to make and keep healthy fat tissue
Parent terms: is a Abnormal adipose tissue morphology
Child terms with annotated genes: Congenital generalized lipodystrophy (2); Generalized lipodystrophy (10); Lipoatrophy (81)

Genes with this phenotype in their diseases (50):
- KCNJ6 (potassium inwardly rectifying channel subfamily J member 6): Keppen-Lubinsky syndrome (ORPHA:435628, frequent)
- PPARG (peroxisome proliferator activated receptor gamma): PPARG-related familial partial lipodystrophy (OMIM:604367, 3/3)
- AKT1 (AKT serine/threonine kinase 1): Proteus syndrome (ORPHA:744, frequent)
- AGPAT2 (1-acylglycerol-3-phosphate O-acyltransferase 2): congenital generalized lipodystrophy type 1 (OMIM:608594)
- SPRTN (SprT-like N-terminal domain): progeroid features-hepatocellular carcinoma predisposition syndrome (OMIM:616200, 2/2)
- PSMB8 (proteasome 20S subunit beta 8): proteasome-associated autoinflammatory syndrome 1 (OMIM:256040, 9/9)
- B4GALT7 (beta-1,4-galactosyltransferase 7): B4GALT7-related spondylodysplastic Ehlers-Danlos syndrome (ORPHA:75496, very frequent)
- ALG9 (ALG9 alpha-1,2-mannosyltransferase): ALG9-CDG (ORPHA:79328, occasional)
- GRM7 (glutamate metabotropic receptor 7): neurodevelopmental disorder with seizures, hypotonia, and brain imaging abnormalities (OMIM:618922, 2/11)
- EMD (emerin): X-linked Emery-Dreifuss muscular dystrophy (ORPHA:98863, occasional)
- TMEM43 (transmembrane protein 43): Autosomal dominant Emery-Dreifuss muscular dystrophy (ORPHA:98853, occasional)
- PLIN1 (perilipin 1): PLIN1-related familial partial lipodystrophy (OMIM:613877, 3/3)
- ADRA2A (adrenoceptor alpha 2A): lipodystrophy, familial partial, type 8 (OMIM:620679, 3/3)
- CAV1 (caveolin 1): congenital generalized lipodystrophy type 3 (OMIM:612526); partial lipodystrophy, congenital cataracts, and neurodegeneration syndrome (OMIM:606721, 4/5)
- FBN1 (fibrillin 1): stiff skin syndrome (OMIM:184900, occasional)
- POLD1 (DNA polymerase delta 1, catalytic subunit): mandibular hypoplasia-deafness-progeroid syndrome (OMIM:615381, 4/4)
- ALG3 (ALG3 alpha-1,3- mannosyltransferase): ALG3-CDG (ORPHA:79321, very rare)
- DDOST (dolichyl-diphosphooligosaccharide--protein glycosyltransferase non-catalytic subunit): DDOST-CDG (ORPHA:300536, occasional)
- VPS4A (vacuolar protein sorting 4 homolog A): cerebellar hypoplasia-intellectual disability-congenital microcephaly-dystonia-anemia-growth retardation syndrome (OMIM:619273, 1/5)
- PIK3R1 (phosphoinositide-3-kinase regulatory subunit 1): SHORT syndrome (OMIM:269880); SHORT syndrome (ORPHA:3163, frequent)
- MFN2 (mitofusin 2): multiple symmetric lipomatosis (OMIM:151800, 1/1)
- LMNA (lamin A/C): Familial dilated cardiomyopathy with conduction defect due to LMNA mutation (ORPHA:300751, frequent); mandibuloacral dysplasia with type A lipodystrophy (OMIM:248370, 11/11); Autosomal semi-dominant severe lipodystrophic laminopathy (ORPHA:280365, very frequent); 5 more
- BSCL2 (BSCL2 lipid droplet biogenesis associated, seipin): congenital generalized lipodystrophy type 2 (OMIM:269700)
- SYNE1 (spectrin repeat containing nuclear envelope protein 1): Autosomal dominant Emery-Dreifuss muscular dystrophy (ORPHA:98853, occasional)
- LIPE (lipase E, hormone sensitive type): LIPE-related familial partial lipodystrophy (ORPHA:435660, obligate); LIPE-related familial partial lipodystrophy (OMIM:615980, 2/3)
- DPAGT1 (dolichyl-phosphate N-acetylglucosaminephosphotransferase 1): DPAGT1-CDG (ORPHA:86309, occasional)
- OTULIN (OTU deubiquitinase with linear linkage specificity): autoinflammation, panniculitis, and dermatosis syndrome, autosomal recessive (OMIM:617099, 3/3)
- PMM2 (phosphomannomutase 2): PMM2-CDG (ORPHA:79318, frequent)
- SLC29A3 (solute carrier family 29 member 3): H syndrome (ORPHA:168569, occasional)
- WRN (WRN RecQ like helicase): Werner syndrome (ORPHA:902, frequent)
- CAVIN1 (caveolae associated protein 1): congenital generalized lipodystrophy type 4 (OMIM:613327, 5/5)
- FHL1 (four and a half LIM domains 1): X-linked Emery-Dreifuss muscular dystrophy (ORPHA:98863, occasional)
- POMP (proteasome maturation protein): proteasome-associated autoinflammatory syndrome 2 (OMIM:618048, 1/1)
- CIDEC (cell death inducing DFFA like effector c): CIDEC-related familial partial lipodystrophy (OMIM:615238, 1/1); CIDEC-related familial partial lipodystrophy (ORPHA:435651, obligate)
- SYNE2 (spectrin repeat containing nuclear envelope protein 2): Autosomal dominant Emery-Dreifuss muscular dystrophy (ORPHA:98853, occasional)
- FGFR1 (fibroblast growth factor receptor 1): Encephalocraniocutaneous lipomatosis (ORPHA:2396, very frequent)
- NOTCH3 (notch receptor 3): familial partial lipodystrophy type 1 (OMIM:608600)
- AKT2 (AKT serine/threonine kinase 2): AKT2-related familial partial lipodystrophy (ORPHA:79085, obligate)
- ATP6V0A2 (ATPase H+ transporting V0 subunit a2): autosomal recessive cutis laxa type 2A (OMIM:219200); Autosomal recessive cutis laxa type 2, classic type (ORPHA:357074, very frequent); Wrinkly skin syndrome (ORPHA:2834, very frequent)
- IGF1R (insulin like growth factor 1 receptor): growth delay due to insulin-like growth factor I resistance (OMIM:270450)
- PLAAT3 (phospholipase A and acyltransferase 3): lipodystrophy, familial partial, type 9 (OMIM:620683, 1/1)
- PCYT1A (phosphate cytidylyltransferase 1A, choline): Congenital Generalized Lipodystrophy Type 5 (OMIM:620680, 2/2)
- ALB (albumin): congenital analbuminemia (OMIM:616000, 1/2); Congenital analbuminemia (ORPHA:86816, frequent)
- ATP6V1A (ATPase H+ transporting V1 subunit A): Autosomal recessive cutis laxa type 2, classic type (ORPHA:357074, very frequent)
- LMF1 (lipase maturation factor 1): lipase deficiency, combined (OMIM:246650, 1/1)
- KRAS (KRas proto-oncogene, GTPase): Encephalocraniocutaneous lipomatosis (ORPHA:2396, very frequent)
- PSMB4 (proteasome 20S subunit beta 4): proteasome-associated autoinflammatory syndrome 3 (OMIM:617591)
- TWIST2 (twist family bHLH transcription factor 2): Barber-Say syndrome (OMIM:209885, 2/12)
- DNASE2 (deoxyribonuclease 2, lysosomal): autoinflammatory-pancytopenia syndrome due to DNASE2 deficiency (OMIM:619858, 1/3)
- ATP6V1E1 (ATPase H+ transporting V1 subunit E1): Autosomal recessive cutis laxa type 2, classic type (ORPHA:357074, very frequent)

Genes in whose patients this phenotype was looked for and not seen (2):
- ALG9 : ALG9-congenital disorder of glycosylation (OMIM:608776, 0/1)
- PDGFRB : ocular pterygium-digital keloid dysplasia syndrome (OMIM:621091, 0/3)

Further genes annotated to more specific terms (79):
- ABCC9 (ATP binding cassette subfamily C member 9)
- ACTB (actin beta)
- ACTC1 (actin alpha cardiac muscle 1)
- ACTN2 (actinin alpha 2)
- ADAR (adenosine deaminase RNA specific)
- ANKRD1 (ankyrin repeat domain 1)
- BAG3 (BAG cochaperone 3)
- BAG5 (BAG cochaperone 5)
- BANF1 (barrier to autointegration nuclear assembly factor 1)
- BUD13 (BUD13 spliceosome associated protein)
- CAP2 (cyclase associated actin cytoskeleton regulatory protein 2)
- CLMP (CXADR like cell adhesion molecule)
- COL3A1 (collagen type III alpha 1 chain)
- CRYAB (crystallin alpha B)
- CSRP3 (cysteine and glycine rich protein 3)
- DES (desmin)
- DMD (dystrophin)
- DOLK (dolichol kinase)
- DSG2 (desmoglein 2)
- DSP (desmoplakin)
- FHL2 (four and a half LIM domains 2)
- FKTN (fukutin)
- FLNA (filamin A)
- FLNC (filamin C)
- FUCA1 (alpha-L-fucosidase 1)
- GATAD1 (GATA zinc finger domain containing 1)
- GET3 (guided entry of tail-anchored proteins factor 3, ATPase)
- HAND2 (heart and neural crest derivatives expressed 2)
- IFIH1 (interferon induced with helicase C domain 1)
- JPH2 (junctophilin 2)
- LAMA4 (laminin subunit alpha 4)
- LDB3 (LIM domain binding 3)
- LMNB2 (lamin B2)
- LMOD2 (leiomodin 2)
- LSM11 (LSM11, U7 small nuclear RNA associated)
- MTX2 (metaxin 2)
- MYBPC3 (myosin binding protein C3)
- MYH6 (myosin heavy chain 6)
- MYH7 (myosin heavy chain 7)
- MYPN (myopalladin)
- NEXN (nexilin F-actin binding protein)
- NRAP (nebulin related anchoring protein)
- PDGFRB (platelet derived growth factor receptor beta)
- PIK3CA (phosphatidylinositol-4,5-bisphosphate 3-kinase catalytic subunit alpha)
- PLN (phospholamban)
- POLR3A (RNA polymerase III subunit A)
- PPCS (phosphopantothenoylcysteine synthetase)
- PRDM16 (PR/SET domain 16)
- PSEN1 (presenilin 1)
- PSEN2 (presenilin 2)
- PSMG2 (proteasome assembly chaperone 2)
- RAF1 (Raf-1 proto-oncogene, serine/threonine kinase)
- RBM20 (RNA binding motif protein 20)
- RBM28 (RNA binding motif protein 28)
- RNASEH2A (ribonuclease H2 subunit A)
- RNASEH2B (ribonuclease H2 subunit B)
- RNASEH2C (ribonuclease H2 subunit C)
- RNU7-1 (RNA, U7 small nuclear 1)
- RPL3L (ribosomal protein L3 like)
- SAMHD1 (SAM and HD domain containing deoxynucleoside triphosphate triphosphohydrolase 1)
- SCN5A (sodium voltage-gated channel alpha subunit 5)
- SDHA (succinate dehydrogenase complex flavoprotein subunit A)
- SGCD (sarcoglycan delta)
- SLC25A24 (solute carrier family 25 member 24)
- SUPT7L (SPT7 like, STAGA complex subunit gamma)
- TAF1A (TATA-box binding protein associated factor, RNA polymerase I subunit A)
- TAFAZZIN (tafazzin, phospholipid-lysophospholipid transacylase)
- TCAP (titin-cap)
- TMPO (thymopoietin)
- TNNC1 (troponin C1, slow skeletal and cardiac type)
- TNNI3 (troponin I3, cardiac type)
- TNNT2 (troponin T2, cardiac type)
- TPM1 (tropomyosin 1)
- TREX1 (three prime repair exonuclease 1)
- TTN (titin)
- TXNRD2 (thioredoxin reductase 2)
- VCL (vinculin)
- VEZF1 (vascular endothelial zinc finger 1)
- ZMPSTE24 (zinc metallopeptidase STE24)
